Organism: Schizosaccharomyces pombe
Source: PomBase single-locus phenotype annotations

Genes whose perturbation gives this phenotype (2):
- hus1 (checkpoint clamp complex protein Hus1): hus1delta (deletion, cell growth assay) PMID:18204818
- mad1 (mitotic spindle checkpoint protein Mad1): mad1delta (deletion, cell growth assay) PMID:18204818

Phenotype: sensitive to 2-bromo-1-(4-methoxyphenyl)-3-((4-methylphenyl)sulfonyl)-1-propanone
A phenotype observed in the vegetative growth phase of the life cycle in which cells show increased sensitivity to 2-bromo-1-(4-methoxyphenyl)-3-((4-methylphenyl)sulfonyl)-1-propanone. Cells stop growing (and may die) at a concentration of 2-bromo-1-(4-methoxyphenyl)-3-((4-methylphenyl)sulfonyl)-1-propanone that allows wild type cells to grow.
Identifier: FYPO:0004432
Synonyms: hypersensitive to 2-bromo-1-(4-methoxyphenyl)-3-((4-methylphenyl)sulfonyl)-1-propanone; sensitive to 2-bromo-1-(4-methoxyphenyl)-3-((4-methylphenyl)sulfonyl)-1-propanone during vegetative growth
Parent terms: is a increased sensitivity to chemical during vegetative growth
